# SPASTIC ATAXIA, CHARLEVOIX-SAGUENAY TYPE

Organism: Homo sapiens
Source: DisGeNET, all sources
Class: Disease or Syndrome

Score 0.3 or more (1):
SACS

Score 0.1 to 0.3 (1):
- ANKFY1 (ankyrin repeat and FYVE domain containing 1)

Score below 0.1, mostly text-mined (21):
CRMP1, SGCG, UTRN, DENR, DNM1L, DAPK2, LAMP2, P4HB, POLG, RIEG2, SPG7, TRPS1, VIM, AFG3L2, SETX, SUN2, DCPS, APTX, PACC1, COQ8A, SLURP1

UMLS: C1849140
